Gene list: Glutaric acidemia type II
Species: Homo sapiens
Database: Enrichr library Rare Diseases AutoRIF Gene Lists
Set type: genes associated with a disease
Resource: https://amp.pharm.mssm.edu/geneshot/

Genes (49):
- SLA (Src like adaptor)
- D2HGDH (D-2-hydroxyglutarate dehydrogenase)
- PTPN11 (protein tyrosine phosphatase non-receptor type 11)
- ACAD9 (acyl-CoA dehydrogenase family member 9)
- ABHD5 (abhydrolase domain containing 5, lysophosphatidic acid acyltransferase)
- COQ9 (coenzyme Q9)
- SLC22A5 (solute carrier family 22 member 5)
- PTS (6-pyruvoyltetrahydropterin synthase)
- MADD (MAP kinase activating death domain)
- MGA (MAX dimerization protein MGA)
- HRAS (HRas proto-oncogene, GTPase)
- COQ8A (coenzyme Q8A)
- SRSF5 (serine and arginine rich splicing factor 5)
- PNPLA2 (patatin like domain 2, triacylglycerol lipase)
- GCDH (glutaryl-CoA dehydrogenase)
- ACADM (acyl-CoA dehydrogenase medium chain)
- FLAD1 (flavin adenine dinucleotide synthetase 1)
- SRSF1 (serine and arginine rich splicing factor 1)
- VIP (vasoactive intestinal peptide)
- C5 (complement C5)
- ALK (ALK receptor tyrosine kinase)
- SLC52A2 (solute carrier family 52 member 2)
- PDSS1 (decaprenyl diphosphate synthase subunit 1)
- PPARG (peroxisome proliferator activated receptor gamma)
- NUCLEOLIN (nucleolin multifunctional protein)
- ACADVL (acyl-CoA dehydrogenase very long chain)
- MAK (male germ cell associated kinase)
- C6 (complement C6)
- C2 (complement C2)
- SIRT3 (sirtuin 3)
- SLC52A1 (solute carrier family 52 member 1)
- C3 (complement C3)
- ETFDH (electron transfer flavoprotein dehydrogenase)
- COQ2 (coenzyme Q2, polyprenyltransferase)
- OTC (ornithine transcarbamylase)
- PDC (phosducin)
- PDSS2 (decaprenyl diphosphate synthase subunit 2)
- L2HGDH (L-2-hydroxyglutarate dehydrogenase)
- CPT2 (carnitine palmitoyltransferase 2)
- HNRNPA2B1 (heterogeneous nuclear ribonucleoprotein A2/B1)
- PKHD1 (PKHD1 ciliary IPT domain containing fibrocystin/polyductin)
- ETFB (electron transfer flavoprotein subunit beta)
- ETFA (electron transfer flavoprotein subunit alpha)
- POLE (DNA polymerase epsilon, catalytic subunit)
- RFT1 (RFT1 glycolipid translocator homolog)
- SLC52A3 (solute carrier family 52 member 3)
- CD46 (CD46 molecule)
- ACADS (acyl-CoA dehydrogenase short chain)
- COQ6 (coenzyme Q6, monooxygenase)
